Organism: Homo sapiens
Source: Harmonizome dataset Klijn et al., Nat. Biotechnol., 2015 Cell Line Gene Expression Profiles
Set type: cell line
Association: gene-cell line associations by differential expression of gene across cell lines
Measurement: gene expression by RNA-seq

High expression (1059):
GCC1, ABCF2, ZNF749, CLCN7, POLR2J3, TGFBRAP1, AEN, FASTK, AMDHD2, RBM28, NCK2, NCAPG2, CDK2, POLR2J2, LIMK1, TNPO3, CEMP1, UBE3C, NUP205, NEURL2, LRWD1, ZC3HC1, SND1, BAIAP2L2, ATP6V1F,
ATP6V0E2-AS1, FASTKD3, PHACTR1, LUZP6, MTPN, NDUFB2, AGAP3, NDUFB2-AS1, MICOS10-NBL1, SLC35B4, MYO10, NBL1, TIGD6, CASP2, ZNF800, SKIC8, SNORD1C, ABCA17P, TEX261, HMGXB3, UPK3BL1, CNPPD1, PCOTH, ZNF106, ALKBH4,
IFT56, REPIN1, CHCHD3, ADCK2, MTMR9LP, CITED1, GATAD2A, PINX1, CCDC136, MBP, METTL2B, HEXA-AS1, ABCB8, RHEB, TCFL5, LONRF3, MX2, TMEM201, SRRM3, ATP6V0C, C1QTNF9B, CALU, ZNF205-AS1, SLC4A2, SLC66A1,
IMPDH1, NIN, TBC1D16, MAP3K11, SEMA6A, MFN2, TNFRSF14, ZFYVE27, CDK5, CTSA, GSTK1, FAM167B, MYH10, APOLD1, M6PR, TSLIG3A, PEX10, BRAF, DUSP3, CHPF2, SNORA71C, ZFYVE16, NCDN, ARFGAP1, ATP6V0E2,
SLC61A1, DCTN1, GPAT4, SLC67A1-AS, ITPKB, LRRC34, UBAP1L, ZC3HAV1L, WDR1, POLR2J, DHDDS, BBS5, NR4A3, GDF15, XPO4, ZMAT3, RAB38, ANKS1A, QDPR, TBC1D14, FAHD2A, UCK1, STAB2, TIMM10B, ASCC3,
TMCO4, ATP6V1C1, PKMYT1, SLC2A11, BFAR, AIFM1, NAGPA-AS1, ZNF576, RGS12, KHSRP, TRAK2, PMEL, HTR2B, STRADB, MGC27345, PPT2, C1orf216, FASTKD2, DPH3P1, ZNF503, NAV2, UBL3, MIR671, NOM1, NDUFA5,
LDHC, SNORA71B, CCDC127, CROCC, LOC100507547, GPR180, CABLES1, LOC100129931, SDHA, TTC39A, ATAD3B, IDH3A, PIP4K2A, ST7-AS2, SSH1, COMMD4, GCNT7, ACSBG1, MDH1, NT5DC3, MCC, TMEM33, BAX, TIGAR, QPCTL,
GSTO1, RCHY1, ZNF70, ST3GAL4, LOC100289561, TMEM268, H2AZ1, PPM1K, MCIDAS, ZCCHC9, SLC38A7, SNORA71A, OPN1SW, MTRR, ZBTB24, STAG3, DDB2, CNOT4, SNORD1A, LARS2, ZNF205, IL12RB2, ZCCHC14, TACR2, IL17D,
BOLA3, DCTN1-AS1, AEBP1, ZNF593, LRGUK, SPNS1, FNTB, NCS1, TELO2, BIN3, ZFYVE26, PEX26, PHLDA3, WDFY1, PPT2-EGFL8, TANGO2, LOC100506257, TMEM161B, GPR161, PLEKHA4, WDR91, WDR46, MKLN1, SMPD2, GTPBP10,
ZNF79, MRPL44, IFFO1, POM121, POLG, PLEKHM2, RBM19, KLHDC10, GPR3, SDHB, TPCN2, SLC24A5, MTX2, CD63, PLEKHG4, ATG101, TMUB1, CYP2U1, CEP41, CC2D2A, SCARB1, CPTP, BEST1, METTL9, COPS8,
CHURC1-FNTB, STX3, SPR, ATAD3A, MAFF, PARVB, AGPAT1, HS1BP3, ZNF746, SKIC3, PPP1R36, MFSD12, EIF3IP1, AP3D1, WIPI1, MMACHC, FXYD5, RPP25, ARMC9, DMXL2, IL1RAP, MCAM, RNF185, LOC100131262, MIR635,
TDRD7, MYO9B, KLHL41, DIRAS1, DYNC2I1, CYREN, ETF1, CREBL2, ZNF697, PPIL6, SDHAP2, TTL, RHOQ, MLANA, ATG4D, KATNB1, SLC5A4, PRSS36, PXDC1, MAEA, SMARCD1, E2F6, GPRC5B, MIR647, ARF5,
MTERF1, GPR19, POT1, KRIT1, TANGO6, SLC16A6, C19orf12, MYO5A, ZFR2, IFT81, MED9, TRMU, SNORA63, FMN1, MKLN1-AS, MRPS5, TNPO1, MIR3940, ORAI2, GREB1, NIPA2, SMIM30, ATP6V1G1, SMO, NAGPA,
OSTM1, ANKRD54, RTCB, MREG, GALM, TRMT44, TBC1D7, POLR3G, DOHH, ZNF787, SMYD5, TENT4A, CDK5RAP2, MKRN1, SLC31A1, SLC7A5P1, LOC100630923, TFPT, ZNF282, COMMD9, MIR4754, KCNJ13, DNAJC11, UBE2MP1, MEI1,
SNORD63, TSPAN10, RAB1A, C5orf22, RNF4, SNORD88C, LOC401010, SLC35B2, PRXL2B, PRR5, DRC4, AP5Z1, LOC100130357, HAGHL, SLC25A11, TTLL4, ZC3H13, CTSD, RDH12, SLC38A12, CAPN3, BICD2, ST7-AS1, SLC43A3, RETREG2,
EOLA2, ACSL3, CCDC134, PTCHD3P1, MIR658, DUSP4, CCDC171, USP6, PIN4P1, SEPTIN4, ZNF212, OPA1, NCLN, HPS4, MITF, CDK5R1, ITGA7, EXOSC4, SLX1A, SNORD12C, SNORA23, SLC25A32, ST7, GOLGA7B, GTF2H1,
POLR3K, GPD2, FOXRED2, AUP1, MGAT1, KCTD7, AMMECR1L, USP48, CKMT2, TSPAN14, SNORD12B, FAM53B, SLC37A3, AGBL3, WNT10B, GMPR, FAM81A, CLN6, ZBED3-AS1, LOC654841, ACP5, EGFL8, LOC100130172, LYST, CYCS,
AVPI1, SLC35A4, RELL2, AARS2, CDK5RAP1, LINC00310, PFKM, RBM48, SELENOO, TEKTIP1, WBP11P1, STARD7, PRKRIP1, GLUD2, FAM186B, LOC100506458, GLMP, ARSB, PTPDC1, FBXL4, PPIP5K2, DNAAF10, MICAL1, HEXA, CUL1,
MIR4723, HPS5, SNX17, CTNNB1, NAGA, ABT1, PIGG, PTPN9, PIP4P2, DNAJC5, BATF3, LACC1, KAT2B, BET1, RNF40, ASAH1, MAIP1, SNORD23, THAP7, MRPL12, SNORD12, FNIP2, DIP2B, DUSP19, TUBB4A,
SZRD1, DNAJB6, TSPAN33, SLC1A4, CERK, PLCG1, ZNF283, FASTKD1, FAH, ULK3, C6orf163, LOC100129148, TIMM21, BAP1, TNKS2-DT, AURKB, UCKL1-AS1, TOP3A, KCNC4, TEKT4P2, NAGK, ESPL1, LOC407835, FLACC1, NSUN2,
HNRNPAB, ARPC1B, AMBRA1, ATP1A1-AS1, BTBD19, HERC2, IFRD1, UBE2M, SNHG16, CTU1, ZDHHC8, GPM6B, ANO7, TOLLIP, SCARF2, THBS2, CYP51A1-AS1, RGS20, PLTP, BRME1, E2F1, ZNF622, LRRN4CL, MIR4653, FCMR,
FBXO22, FBXO22-AS1, TSR3, NOAZFP, ETV3L, CDR2, CASTOR3P, WDR55, KAZN, POTEI, TOP3B, RRP7BP, MTG2, POTEJ, MCRIP2, WHRN, ZNF786, TM7SF3, GBA1, MIR570, SVIP, ATP1A1, LOC100505870, SLC25A25, CCDC157, SNORA5A,
RPL23AP7, RPL23AP82, ADAM11, LOC100505564, MCF2L, CKMT2-AS1, SNORA71E, MIR3911, MTFP1, NR4A1, MRPS34, TMCC2, PRDM10-DT, PICK1, TNFRSF10B, COL9A3, AASS, TRMT1, APC2, FYCO1, MCOLN1, MIR1914, TRMT2A, ENO4, AKAP6,
UCKL1, ZNF775, TMEM51, ALKBH3, MIR4469, IMMP2L, MIR1227, STK11IP, FBH1, VMA12, NME4, LMF2, MICOS10, SLC35F6, DUS3L, URAHP, NTAN1, ASPNAT, AK2, NPPA, FARP2, RAB27A, LONP1, RAB3A, RPUSD1,
SAAL1, KIAA0319L, CHCHD10, MMEL1, AFG1L, MRPL41, FAM161A, RAD9B, PLSCR1, CYP27A1, KIAA0930, ABCC5, TRIP13, PRR7-AS1, ARIH2OS, MCTP1, HDLBP, PACSIN2, GNPTAB, GPNMB, PRELID1, VPS18, CILK1, PLXNC1, PNKP,
OXNAD1, SNORA17B, SNORA59A, KLHL21, CHIC1, ZNF827, ZNF584, RRP8, LOC100510710, ALG1, FBXO7, EGR2, TTLL13, LONRF1, ASCC2, TLNRD1, ICMT, WDR81, MAP3K6, MRPS18A, RALY, FAXC, TMEM222, NHSL1-AS1, CLUH,
ANAPC1, LRP4-AS1, NCAPH2, VPS26C, SH2B1, PES1, MIR4690, FAM86DP, LUC7L2, TIMP2, MGRN1, MRPS11, MINDY2, PDSS2, SIGMAR1, MIEF1, ZBTB40, TFAP2A, SETD9, LONP2, SDC3, ARMC6, GORASP1, RNASEH1, ENO1-AS1,
LOC100128105, MIMS2, ABHD6, SIRPA, RXYLT1, MIR1182, YWHAH-AS1, C20orf144, GBA1LP, LILRB3, LOC728715, PIGQ, RBM15, MED15, LOC645405, KCNH4, ANKRD28, SORD, NHEJ1, NES, TUFM, TUBA1B, GNPDA1, ADPGK-AS1, PTDSS2,
HES6, MARS2, CBX8, ZYX, ARIH2, LHFPL2, LOC652276, USP8, SAMM50, STXBP1, SNORD43, IFT172, SEPTIN9, EDC3, CLSPN, ACSL1, LGALS3, SPRYD7, G3BP2, RNF125, SPATA25, ZCWPW1, TRPC4AP, RASSF3, INPP5F,
BCAN, FZD1, USP32, CD83, MT-TL2, SLC6A16, CHST6, ZNF322, KCNAB1, RPS6KA5, BCAS3, RRAGD, SNX12, CDC16, HTT, BRSK2, SCAMP4, MAP2K2, MBLAC1, PLEKHA5, HTRA2, LOC100134368, FRMD5, RAI1, INPP4B,
CDK4, RTN4IP1, RPUSD3, GLA, SNORD83B, ANKRD39, SMG1P1, ALMS1P1, NDUFAF4, FIG4, SLC7A8, THAP3, GGT7, NDUFAF8, PRADC1, CA14, AHRR, UQCRC1, NDST1, ZNF638-IT1, TARBP2, SNORD83A, AFAP1L1, DACT3, SLC5A6,
LOC554249, APBB1, SORT1, XPO6, AKAP19, DLEU1, HSBP1L1, GIPC1, APOBEC3B, TXLNA, SLC35H1, ENTPD6, LOC100506124, DHX15, RAB17, MT-TS2, MIMS1, EME2, SLC23A3, MIR1226, FLYWCH1, HSPA4L, RARB, NELFCD, FBXO41,
POLR3H, RTF2, GSTM4, HSD17B14, DDX12P, XKR9, LRRC59, STARD7-AS1, ATP6V1B2, PANK4, SNORD33, MIR616, RNF123, SLX1A-SULT1A3, URM1, TMEM266, MMS22L, CLCN3, PLXNB3, POLR2L, NDUFS1, SLC67A1, ZNF398, LIPE, DESI1,
RRP7A, MIR1178, LOC100506014, PDZD4, MIR4647, MIR4721, TDRD3, GATD1, EZH2, CDC37, POLR2E, MRPS33, DENND2B, GALE, SLC25A5-AS1, SRA1, TSN, SNORA5B, PHB1, ARFGEF2, TOMM40, LINC01816, WASL, LRRC74BNL, BCKDK,
PRKD3, CCDC154, AP1S2, SF3A1, SNORD69, CDIP1, MIR3605, MIR1181, ATP6V0D1, ATP5F1B, HIPK2, RPTOR, USP53, MRPL35, SASH1, LPIN3, SNORA81, FRMD4A, MTOR, RAMAC, CC2D2B, PLEKHO2, ATP6V1E1, LRP4, DDX41,
HHAT, ARL5A, PHF5A, NAPA, TONSL, SESN1, SLC39A7, ATP2A2, PER3, MIR3176, TRPM7, MMP14, ABL2, RNF144A, MAP1LC3B2, CLDN12, FKRP, SNORA55, RENBP, TAMALIN, SLC7A1, PCBP1, CNP, RAB5IF, MIPEPP3,
CDC45, ISYNA1, PTTG1, SNORD18B, IPO7, MMGT1, RTN4RL2, SNRNP27, DHRS4-AS1, MYEF2, PREB, FOXP3, DFFA, ADAT3, LOC256880, PPP6R1, ANKFY1, MET, AURKAIP1, BCL2A1, ZDHHC11B, ESR2, FTH1P3, NSUN5P1, TTC7B,
TRIP6, POLR1A, BORCS8, SNORD88B, LINC-PINT, LOC100286925, FITM2, TK1, TEDC2, SPRED2, RFC3, PLEKHB2, VLDLR, ANKRD9, LOC653739, MAPDA, ARHGEF11, SBF1, MERTK, LINC01000, SNX30, MLXIP, MIR4685, FRMD4B, FGD4,
B4GALT6, SNORA4, LINS1, PPP6R2, FARP1, ZMYND12, CCT7, RCAN1, SAE1, DBF4B, DMXL1, TGIF2-RAB5IF, UNK, MALSU1, MIR1248, NAB2, CACNB4, VEGFB, SPRYD4, VAMP3, SNORD99, TMX2, WDPCP, MCM3AP, TBC1D4,
ST7-OT4, SLC6A8, NEURL4, MRPL53, MIR3153, IMP4, CCDC43, LOC155060, SCARNA27, SYCE2, EFTUD2, LOC100130331, SLC19A2, OSBPL1A, C1QL3, SNX18, SPRY2, TMEM168, GPR157, GAK, ACO2, TRIB2, GET3, DSN1, ABCA15P,
GRPEL1, WDR12, ASRGL1, PPARGC1B, SLC71A3P, PPIF, FDXR, LYSET, UBE2S, FAM89A, GJA9, MIP, STX18, CARMIL3, HSPA4, AKT1, DIP2C, DUSP8, TMEM101, MBD6, LRPAP1, TYMSOS, PHC1, ZFTA, PIM3,
LAMP1, HSPA9, SESN2, MELTF, TCOF1, BTN2A2, CCNH, CTU2, SLC18B1, DTYMK, ACACB, TUSC2, SMIM12, PTPN11, ADCY9, ANXA5, TTLL9, SHC4, TECPR2, SLC30A4, GYG2, PROZ, SSBP4, LINC01023, SMG1P2,
GPR137B, NIBAN1, SUPT7L, SNORD50A, PEPD, TMED1, RNF114, VAT1

Low expression (536):
UBQLN2, ELF4, ARRDC3, TAF7, ZNF443, BRWD1, ZNF146, TMEM216, ZNF10, ZNF799, ARID1B, RASGRP4, PLCG2, ARHGEF9, STARD4-AS1, TRAFD1, C2CD2, IL4R, MFSD1, SLC12A6, TCIRG1, GPATCH3, ARID4B, RTF1, VIPAS39,
PTEN, ICOSLG, TATDN1, ZCRB1, TUG1, FAM47E-STBD1, BTBD2, ZNF551, CPT1A, RBM8A, H1-10, SHROOM1, DGCR6, STXBP2, RNF32-DT, TSPYL1, TP73, LMOD1, SLC38A1, NEK9, ETS2, PHF2, ATXN7L3B, ZDHHC18, ZNF154,
TSPAN5, OFD1, MPZL3, GOSR1, WTAP, CFL1P1, BACC1, ADM2, MIR497HG, CFD, UBB, CRNKL1, ATP11A, EXO5, ZNF585B, ZNF302, PROB1, ANKEF1, HBP1, TBL1X, SEMA4D, LSM14A, ZNF44, LOC389906, PRAF2,
ZNF442, HSD17B1, MYO7A, ZHX2, MIS18BP1, KATNA1, ATAD1, ANKRD24, EID2, HEBP2, MCL1, NFYB, MIDEAS, LOC728613, ELF2, KCTD11, GGPS1, MAML1, SRSF11, CLCN4, GEMIN8, SCAF8, VTA1, ZNF605, TNFRSF10A-DT,
ZNF426, OCIAD2, USP42, BTF3L4, PHKA1, SYTL4, XKR8, RNASET2, AQR, FYTTD1, RSBN1, H2BC21, CLTRN, STARD4, PSMG1, SLC27A5, SLC5A10, ZMIZ1, UBXN4, ZNF41, SETDB1, NIPSNAP3B, PAPSS2, TMX4, TOR3A,
LOC399815, FSAF1, SLC6A9, TRPS1, BMAL2, MFNG, WDTC1, ECHDC2, HMGB3, SCAMP1, TMEM74B, HERC5, HMGN4, ZNF585A, SACK1G, WDR5B, COX20, TSPAN12, KMT5B, SRP14, LAMP3, VEZT, CNOT2, TACC2, ZXDB,
ZNF507, PHF8, GPX4, SIRT1, NIPSNAP3A, NUDC, ZNF48, SH2D4A, CCDC149, TADA1, ZNF148, ADCY7, MIER1, PHF11, RCOR3, COX16, ALS2CL, PLCB1, GPN2, PEAR1, PPIC, PPIG, SLC46A3, SYNGR3, ASF1A,
NREP, PYM1, KCNMB3, MALAT1, ALDH5A1, NGEF, ABAT, PRMT6, NRARP, DENND3, LOC100129046, GFOD3P, MICAL2, CCAR1, CEBPG, CCDC7, ZNF780B, IRAK2, ARNT, IPO5P1, VCF2, KDM6A, SCFD1, CELSR1, BBS10,
FGFRL1, CXorf38, MB21D2, GGNBP2, PLPP3, RIMKLA, FBXO21, ZDHHC4, BRD3, TAB2, FCHSD2, PITX1, GATA3, MIR564, MCUB, TNFAIP2, TSPYL4, RRAGB, MIA2, R3HDM4, SETD2, ACAT2, SETX, ATXN3, PPM1B,
KCNK6, GTF2H3, ZNF876P, PTK6, CEACAM19, ZBTB22, H2BC17, GNPAT, ZNF274, ZDHHC21, RAB3B, SLC38A2, ZNF718, RBM34, EDEM3, TMEM220, TNFRSF10A, UBALD2, NUSAP1, TES, ILF2, RESF1, CCNG2, MYORG, WIPF2,
KLHDC2, AQP1, HNRNPU, KIAA1217, APLP2, SAMD12, PTPRA, RPS6KB1, EIF4E2, UBE2G1, CSRNP1, PSMF1, ADIRF, GRIPAP1, SMIM26, RASL11B, CRIM1, MGA, LATS1, ZNF461, NME7, PLP2, DDN, NT5C2, DBT,
TIPRL, PTPRE, IL11RA, FUBP1, NBDY, SHOC2, TFE3, TINCR, UNC93B1, RAB27B, ORC2, GINM1, NSMCE1, MYO15B, SNX6, TIMM17B, NKAPP1, PTPN3, BCAR3, ARMH1, ZNF558, YY1AP1, RAB5A, CNOT8, CAMKK2,
ERMARD, ADAM17, CPE, CACNA2D2, PYGO2, NRDC, SMARCE1, CHTOP, BCOR, PGAP3, HDGF, PSEN1, ADIRF-AS1, EFNB2, SLC9A1, MEGF6, PEX2, ZNF264, YPEL3, TKFC, BCLAF3, TMEM242, MAPK8, ADSS2, OSBP,
SLC2A1-DT, RAB37, AKR1C3, LGALS8, LOC100506504, DENND1B, YTHDC1, TSEN15, INTS4, SHPRH, DIPK2A, SENP7, EPB41L4B, PTGS1, PTPRB, ALG1L2, SPIN4, ATPAF1, KIAA0040, AOPEP, THAP2, WDR88, ZNF296, TP53I11, CLU,
RMND1, LARP1B, HDIP1, RNF169, ZNF416, PRKCI, TNK1, NMU, GPLD1, FLJ32255, METTL18, CLK2, MED23, UFL1, ZER1, KDM2A, A4GALT, KATNBL1, ZNF777, SEC23B, TRAPPC2, CREB1, H1-0, HMGN1, TMEM42,
RBM25, WAC-AS1, PHF10, PPP1R10, H1-10-AS1, ZNF181, ZNF770, ARHGAP44, EZH1, SUGT1P3, IDS, RINL, ETV7, TGM1, ALPK3, LOC653712, SQOR, VHL, SNW1, ZNF91, VAMP4, CHMP4A, PAX8, TUBA4A, TTC7A,
OPLAH, TSLIG3B, PAPLN, BEND3P3, MGST1, TTC3P1, SUDS3, TM4SF19, ARTN, EGFR, GINS1, VIPR1, KDM5B, SIN3A, SUCO, CTPS2, CHMP1B, TTC27, INO80, FRA10AC1, CAPNS1, MIR1244-2, LIN37, ARSD, FBXO6,
LOC100506476, JUP, CSNK2A1, POU2F1, LINC00938, LOC100507557, AIG1, ZNF35, CHDH, SLC12A7, SLC29A3, XPA, LINC01560, JPT1, XRN2, CNOT12, TMEM203, RANBP17, MAP4K5, CCDC85C, ITIH4, ATMIN, LBR, STAT3, PRDX6,
MTAP, ZBTB5, SAP30L, PIGS, DDRGK1, LINC00526, SIM2, EXD3, CFAP53, GRAMD2B, ATP6AP2, RC3H1, STXBP3, CENPV, CGNL1, SCAF11, OTULINL, GEMIN2, KNSTRN, TSC22D1, N4BP3, IFITM1, SLC26A1, BCAS4, FCGRT,
UBA1, ARHGEF16, LOC100507217, ZXDA, NR4A2, LOC728752, FER1L4, TBC1D3, CUTC, AQP3, JRKL, ZNF251, RPRD2, CASC3, LRIG1, MAGI1, ZNF337, MYO5B, DHFR2, MAOA, CPD, BCLAF1, TRIM59, NDRG1, CORO6,
TXLNG, GCNT1, SPACDR, FRAT1, ZNF260, PAK6, NAA20, TMCC1, LRRC8E, SLC71A1, APLN, RBBP7, TADA2A, PCED1B, SUMO3, PDCD4, PCLO, ZEB1, GOLGB1, RCOR1, PAOX, PQBP1, SNX19, MAPK15, AKAP13,
NTPCR, KDM5C, GNRHR2, DNAH1, EAPP, ARPC5, BIRC3, WWC3, DMTN, BCL7A, SCCPDH

Gene set: SK23
cell line derived from skin (Klijn et al., Nat. Biotechnol., 2015)
